Therapeutic Target Database, discontinued target

Drugs by highest clinical status
Discontinued in Phase 2: Urtoxazumab

Function: TheB subunit is responsible for the binding of the holotoxin to specific receptors on the target cell surface, such as globotriaosylceramide (Gb3) in human intestinal microvilli.
Class: Shiga-like toxin beta
Synonyms: stxB2; Verotoxin 2 subunit B; Verocytotoxin 2 subunit B; Shiga-like toxin 2 subunit B; SLT-IIb; SLT-2b; SLT-2 B subunit
Gene: EntBac stxB2
Target: Enterobacteria Shiga-like toxin 2B (EntBac stxB2)
